# abnormal anterior uvea morphology

Organism: Mus musculus
Source: Mouse Genome Informatics, Mammalian Phenotype annotations of single-gene genotypes

any structural anomaly of any of the parts of the front, or ventral, portion of the vascular, pigmentary, or middle coat of the eye, including the ciliary body and the iris

Genes whose perturbation gives this phenotype (2):
- Abhd11 (abhydrolase domain containing 11): Abhd11<tm1Esco>/Abhd11<tm1Esco> PMID:32579589
- Lyst (lysosomal trafficking regulator): Lyst<bg-J>/Lyst<bg-J> PMID:19029039

Further genes annotated to more specific terms (213):
Hps6, Otx2, Dsht, Foxc1, Efna5, Maf, Itpr1, Sag, Chic2, Nrg1, Myo10, Cyp1b1, Myom2, Bmpr1b, Prdm4, Eddm3b, Jag1, Tssk4, Foxc2, Trpm1, Hps5, Mp, Tmem165, bdd, Rnps1,
Pitx2, Nptn, Pdc, Tex2, Amotl2, Phox2b, Spns2, Dilp3, Sirt1, Glyr1, Trpm3, Rpe65, Col4a3, Hs2st1, Grm6, Itfg2, Cat4, Frem2, Rab10, Ndst1, Pcs1, Tdrd7, Kat14, Eccp, Pxdn,
Tmem98, Adamts10, Bloc1s5, Col4a1, Vav2, Rab38, Bmp4, Glce, Cited2, Cm, Ubl7, Prss56, Hsd17b4, Iac, Foxf2, Egln3, Pax6, Tfap2b, Fgf7, Stk35, Adamtsl4, Chrm3, Gpr143, Flna, Ahsg,
Mettl5, Commd9, Nxn, Rab18, Tyrp1, Lmx1b, Tgfa, Bcar3, Kera, Usp50, Smoc1, Elmod1, Zfp329, Gas1, Tgfb2, Sema3f, Igsf9b, Zfp597, Slx4, Ftx, Ppp2r5c, Emc8, Plekha5, Alkbh1, Gli3,
Otx1, Tim, Taco1, Tfap2a, Cat3, Agap1, Ttc39c, Med12l, Asc2, Cpap, Cyb561, Apo, Arih1, Ntrk1, Nectin1, Esyt1, Slc24a5, Fam163a, Elovl5, Col2a1, Pkig, Tcm, Gpnmb, Chrna3, Ey3,
Hps1, Cryge, Mitf, Abhd17b, Loxl1, U2af1, Cap2, Slc44a1, Pedm83, Aasdhppt, Sox2, Kdm8, Alm, Ncald, Chd7, Ltbp2, Podn, Elavl2, Vps33a, Hsf4, Duoxa2, Mab21l1, Jmjd1c, Asc1, Pitx3,
Diaph3, Frmd4b, Ltbp3, Map3k1, Hps3, Sipa1l3, Cfh, Sh3pxd2b, Grip1, Apmap, Snip1, Sars1, Aqp11, Lpcat1, Limk2, Abi2, Atf4, Zeb1, Ppfia3, Ptpn18, Tspyl5, Gja1, Ppp1r13l, Nectin3, Masp1,
Trip13, Adam17, Dync1li1, Ube3b, Msx2, Catsperz, Cubn, Kcnv1, Fshr, Epb41l1, Sdc4, Lgr4, Gja8, Vopp1, Col18a1, Acadsb, Dilp4, Ints15, Ccdc28a, Pex6, Cle, Trpv4, Slc13a4, Slc20a2, Dct,
Wnt2b, Dsg1b, Tyr, Acc, Sema3e, Eps15l1, Idc, Slc38a8, Foxe3, Ccdc191, Apoca, Dtnbp1, Awat2

Identifier: MP:0005194
Synonyms: anterior uvea abnormalities; Haller tunica vascula abnormalities; tunica vasculosa bulbosa abnormalities; vasculosa oculi abnormalities
Parent terms: is a abnormal anterior eye segment morphology; is a abnormal uvea morphology
Child terms with annotated genes: abnormal iris morphology (206); abnormal ciliary body morphology (27); abnormal aqueous drainage system morphology (22)
